# DOCK3

Organism: Homo sapiens
Source: miEAA, miRTarBase mature

microRNAs (4):
hsa-miR-125a-5p hsa-miR-186-5p hsa-miR-34a-5p hsa-miR-486-5p
